Organism: Homo sapiens
Source: MSigDB 2026.2.Hs, Reactome pathways

Members (55):
- RPS27 (ribosomal protein S27)
- EIF3A (eukaryotic translation initiation factor 3 subunit A)
- EIF3M (eukaryotic translation initiation factor 3 subunit M)
- EIF1AX (eukaryotic translation initiation factor 1A X-linked)
- IFIT1 (interferon induced protein with tetratricopeptide repeats 1)
- RPS24 (ribosomal protein S24)
- RPS4Y2 (ribosomal protein S4 Y-linked 2)
- IFIT3 (interferon induced protein with tetratricopeptide repeats 3)
- RPS10 (ribosomal protein S10)
- RPS26 (ribosomal protein S26)
- RPS27L (ribosomal protein S27 like)
- CUL1 (cullin 1)
- EIF3J (eukaryotic translation initiation factor 3 subunit J)
- EIF3K (eukaryotic translation initiation factor 3 subunit K)
- EIF3I (eukaryotic translation initiation factor 3 subunit I)
- EIF3F (eukaryotic translation initiation factor 3 subunit F)
- SKP1 (S-phase kinase associated protein 1)
- RPS29 (ribosomal protein S29)
- RPS19 (ribosomal protein S19)
- RPS3 (ribosomal protein S3)
- RPS17 (ribosomal protein S17)
- IFIT2 (interferon induced protein with tetratricopeptide repeats 2)
- RPSA (ribosomal protein SA)
- EIF3D (eukaryotic translation initiation factor 3 subunit D)
- RPS15 (ribosomal protein S15)
- RPS5 (ribosomal protein S5)
- RPS21 (ribosomal protein S21)
- RPS8 (ribosomal protein S8)
- EIF3B (eukaryotic translation initiation factor 3 subunit B)
- RPS6 (ribosomal protein S6)
- RPS28 (ribosomal protein S28)
- RPS4Y1 (ribosomal protein S4 Y-linked 1)
- FAU (FAU ubiquitin like and ribosomal protein S30 fusion)
- EIF3E (eukaryotic translation initiation factor 3 subunit E)
- RPS15A (ribosomal protein S15a)
- RPS16 (ribosomal protein S16)
- RPS11 (ribosomal protein S11)
- RPS25 (ribosomal protein S25)
- RPS14 (ribosomal protein S14)
- IFIT5 (interferon induced protein with tetratricopeptide repeats 5)
- EIF3C (eukaryotic translation initiation factor 3 subunit C)
- RPS20 (ribosomal protein S20)
- RPS18 (ribosomal protein S18)
- EIF3H (eukaryotic translation initiation factor 3 subunit H)
- EIF3G (eukaryotic translation initiation factor 3 subunit G)
- RPS12 (ribosomal protein S12)
- RPS4X (ribosomal protein S4 X-linked)
- EIF3L (eukaryotic translation initiation factor 3 subunit L)
- RPS23 (ribosomal protein S23)
- RPS9 (ribosomal protein S9)
- RPS2 (ribosomal protein S2)
- RPS7 (ribosomal protein S7)
- RPS13 (ribosomal protein S13)
- RPS3A (ribosomal protein S3A)
- RPS27A (ribosomal protein S27a)

Gene set: REACTOME_IFIT_ANTIVIRAL_RESPONSE
IFIT antiviral response
Exact source: R-HSA-9684482
